Disease: neonatal severe encephalopathy with lactic acidosis and brain abnormalities
Species: Xenopus tropicalis
Database: Alliance of Genome Resources disease annotations
Description: A mitochondrial metabolism disease characterized by onset at birth of progressive encephalopathy with little or no psychomotor development and brain abnormalities, including cerebral atrophy, cysts, and white matter abnormalities, associated with increased serum lactate that has material basis in compound heterozygous mutation in the LIPT2 gene on chromosome 11q13.
Identifier: DOID:0070752
Synonyms: lipoyl transferase 2 deficiency; lipoyltransferase 2 deficiency; LIPT2D; LIPT2-related condition; NELABA
Parent terms: is a autosomal recessive disease; is a mitochondrial metabolism disease; is a brain disease
Evidence codes: IEA electronic annotation

Associated genes (1):
- lipt2 (lipoyl(octanoyl) transferase 2): implicated via orthology, IEA based on LIPT2 (Hsa)
